Organism: Mus musculus
Source: Gene Ontology annotations
Aspect: biological process
Evidence codes: IEA electronic annotation; ISO sequence orthology; ISS sequence or structural similarity

Genes annotated directly (8):
- Smc2 (structural maintenance of chromosomes 2): involved in, IEA; ISS; ISO
- Ncapg (non-SMC condensin I complex, subunit G): involved in, IEA; ISO
- Ncaph (non-SMC condensin I complex, subunit H): involved in, IEA; ISO
- Ncapd2 (non-SMC condensin I complex, subunit D2): involved in, ISO
- Ncaph2 (non-SMC condensin II complex, subunit H2): involved in, ISS
- Smc4 (structural maintenance of chromosomes 4): involved in, IEA; ISS; ISO
- Ncapd3 (non-SMC condensin II complex, subunit D3): involved in, ISS
- Ncapg2 (non-SMC condensin II complex, subunit G2): involved in, ISS

Complexes and other annotated entities (1):
- Condensin II complex: involved in, ISS

GO term: positive regulation of chromosome condensation
Any process that activates or increases the frequency, rate or extent of chromosome condensation.
Identifier: GO:1905821
Synonyms: positive regulation of eukaryotic chromosome condensation; positive regulation of nuclear chromosome condensation; up regulation of chromosome condensation; up regulation of eukaryotic chromosome condensation; up regulation of nuclear chromosome condensation; up-regulation of chromosome condensation
Parent terms: is a regulation of chromosome condensation; is a positive regulation of chromosome organization
Regulates: positively regulates chromosome condensation
